Gene set: FADU UPPER AERODIGESTIVE TRACT
Species: Homo sapiens
Database: Enrichr library Cancer Cell Line Encyclopedia
Set type: genes highly expressed in a cancer cell line relative to other lines
Resource: https://portals.broadinstitute.org/ccle/home

Genes (77):
- H3C3 (H3 clustered histone 3)
- LINS1 (lines homolog 1)
- MIRLET7BHG (MIRLET7B and MIRLET7A3 host gene)
- GTSE1-DT (GTSE1 divergent transcript)
- TRIM17 (tripartite motif containing 17)
- RAD52 (RAD52 DNA repair protein)
- DDX24 (DEAD-box helicase 24)
- TRIP11 (thyroid hormone receptor interactor 11)
- CELSR1 (cadherin EGF LAG seven-pass G-type receptor 1)
- NRG4 (neuregulin 4)
- ATG2B (autophagy related 2B)
- ITPK1-AS1 (ITPK1 antisense RNA 1)
- NKX2-8 (NK2 homeobox 8)
- GGT6 (gamma-glutamyltransferase 6)
- PAPOLA (poly(A) polymerase alpha)
- DGKH (diacylglycerol kinase eta)
- MAP3K11 (mitogen-activated protein kinase kinase kinase 11)
- FIBP (FGF1 intracellular binding protein)
- PPFIA1 (PPFI scaffold protein A1)
- KRT4 (keratin 4)
- BTBD7 (BTB domain containing 7)
- SYT8 (synaptotagmin 8)
- RNASEH2C (ribonuclease H2 subunit C)
- FADD (Fas associated via death domain)
- RARG (retinoic acid receptor gamma)
- TNNI2 (troponin I2, fast skeletal type)
- PRMT2 (protein arginine methyltransferase 2)
- BANF1 (barrier to autointegration nuclear assembly factor 1)
- H3C7 (H3 clustered histone 7)
- SLC47A2 (solute carrier family 47 member 2)
- RLN1 (relaxin 1)
- PFKFB1 (6-phosphofructo-2-kinase/fructose-2,6-biphosphatase 1)
- LOC201651
- TDRD5 (tudor domain containing 5)
- RXRA (retinoid X receptor alpha)
- PAX9 (paired box 9)
- ASB7 (ankyrin repeat and SOCS box containing 7)
- SERPINB13 (serpin family B member 13)
- LY6D (lymphocyte antigen 6 family member D)
- GLRX5 (glutaredoxin 5)
- NRARP (NOTCH regulated ankyrin repeat protein)
- IGFL1 (IGF like family member 1)
- LYSET (lysosomal enzyme trafficking factor)
- SPATA6L (spermatogenesis associated 6 like)
- LOC100507516
- SAXO1 (stabilizer of axonemal microtubules 1)
- WDR45B (WD repeat domain 45B)
- WNT4 (Wnt family member 4)
- TM2D3 (TM2 domain containing 3)
- SNHG10 (small nucleolar RNA host gene 10)
- LTO1 (LTO1 maturation factor of ABCE1)
- SYT12 (synaptotagmin 12)
- DLK2 (delta like non-canonical Notch ligand 2)
- CEL (carboxyl ester lipase)
- RYR1 (ryanodine receptor 1)
- FCF1 (FCF1 rRNA-processing protein)
- SF3B2 (splicing factor 3b subunit 2)
- SCYL1 (SCY1 like pseudokinase 1)
- H2BC9 (H2B clustered histone 9)
- LOC338963 (epididymal protein pseudogene)
- TBC1D22A (TBC1 domain family member 22A)
- TEF (TEF transcription factor, PAR bZIP family member)
- CPSF2 (cleavage and polyadenylation specific factor 2)
- KLK5 (kallikrein related peptidase 5)
- H1-1 (H1.1 linker histone, cluster member)
- TPCN2 (two pore segment channel 2)
- ZNF410 (zinc finger protein 410)
- KAT5 (lysine acetyltransferase 5)
- KLK13 (kallikrein related peptidase 13)
- KRT5 (keratin 5)
- GSDMC (gasdermin C)
- EIF1AD (eukaryotic translation initiation factor 1A domain containing)
- NRDE2 (NRDE-2, necessary for RNA interference, domain containing)
- KLK9 (kallikrein related peptidase 9)
- TGM1 (transglutaminase 1)
- MAGEB3 (MAGE family member B3)
- MMP12 (matrix metallopeptidase 12)
